# MLK3/MAP3K11

Organism: Homo sapiens
Source: PTMsigDB
Category: kinase substrate sites curated by PhosphoSitePlus

Substrates and sites (7):
- GLI1 (GLI family zinc finger 1): S1089; T394
- MAP2K3 (mitogen-activated protein kinase kinase 3): S218; T222
- MAP2K4 (mitogen-activated protein kinase kinase 4): S257; T261
- PAK1 (p21 (RAC1) activated kinase 1): S204; S133
- PIN1 (peptidylprolyl cis/trans isomerase, NIMA-interacting 1): S138
- MAP3K11 (mitogen-activated protein kinase kinase kinase 11): T277; S281
- PRKAA1 (protein kinase AMP-activated catalytic subunit alpha 1): T183
